NSC-74859
Homo sapiens, DGIdb

Targets (7):
- CTDSP1 (CTD small phosphatase 1): DTC
- FEN1 (flap structure-specific endonuclease 1): DTC
- KDM4A (lysine demethylase 4A): DTC
- POLH (DNA polymerase eta): DTC
- POLI (DNA polymerase iota): DTC
- POLK (DNA polymerase kappa): DTC
- SIRT5 (sirtuin 5): DTC
